Hereditary vascular retinopathy
Homo sapiens, Enrichr library Rare Diseases GeneRIF ARCHS4 Predictions

Set type: genes associated with a disease
Resource: https://www.ncbi.nlm.nih.gov/gene/about-generif

Genes (200):
A1BG, A1CF, ABCA4, ABCA6, ABCA9, ABCC6, AC008072.1, AC156455.2, ACKR2, ACOT11, ACSM2A, ACSM2B, ADAMTSL3, ADGRD2, AKR1B15, AL023806.1, ALG11, ANKS4B, AP002962.1, AP4S1, APOH, APOL4, ARHGAP28, ASB3, ASGR1,
ASPA, ATP10B, BCO1, C2, C2orf81, C2orf92, C4BPB, C4orf36, C5, CA5A, CCDC122, CCDC125, CCDC169, CCDC30, CCL16, CDKL5, CFAP69, CFAP92, CFAP97D1, CFI, CLN5, COL27A1, CPN2, CRX, CTC-281F24.3,
CYB5R5, CYP3A5, DCDC1, DEPP1, DYNAP, EFCAB12, EFCAB3, EFCAB6, EPB41L4A, EPPIN, EYS, F10, FAM221A, FAM228B, FAM241A, FAM47E, FBXO15, FBXO48, FMO5, FOXL2NB, FRK, FYB2, GABPB2, GALR1, GLIPR1L2,
GNAT1, GPX3, GSTO2, GTF2IP7, HCAR1, HELB, HNF4A, HNRNPA1P54, HSD17B2, HTN1, HTN3, IGFL4, IMPG1, INO80C, INTU, ITIH3, KCNE4, KCNJ6, KCNMB1, KCNV1, KIR3DX1, KLB, LCLAT1, LDHAL6CP, LHFPL5,
LINC02898, MARVELD2, MBD5, MCF2L2, MFRP, MIPOL1, MLXIPL, MOGAT3, MORN3, MPV17L, MTRFR, MYLK3, MYORG, N4BP2L2, NCMAP, NPFFR1, NXNL2, ODF2L, OLA1P3, OPRD1, OR7D2, PCDHA4, PDE6A, PIPOX, PKD1L2,
PLA2G4C, PLIN5, POTEC, POU5F2, PRDM7, RBP3, RCVRN, RDH16, REXO1L1P, RGN, RGPD5, RGR, RHBG, RHO, RILPL1, RLBP1, RP11-10O17.1, RP11-153M7.3, RP11-307A17.2, RP11-455G16.1, RP11-536C10.3, RP11-568K15.1, RP5-1000K24.2, RPAP2, RPE65,
SEC14L6, SERPINA10, SERPIND1, SERPINF1, SHISA9, SLC13A5, SLC22A25, SLC22A8, SLC27A1, SLC27A5, SLC29A4, SLC35E3, SPATA6L, SPTLC3, SRD5A1, STK33, TCAF2, TCF23, TCTN1, TEX9, TFPI, TIGD1, TMC2, TMEM182, TMEM212,
TMEM236, TOGARAM2, TOR1AIP2, TPH2, TRIM73, TSPAN10, TTC7B, UGGT2, USHBP1, WDPCP, WFDC1, WTIP, ZBTB8B, ZC3H11D, ZDHHC15, ZNF26, ZNF280D, ZNF37A, ZNF382, ZNF471, ZNF670-ZNF695, ZNF713, ZNF793, ZNF891, ZSCAN30
